Gene list: abnormal pulmonary vein morphology
Species: Mus musculus (genes given as human orthologs)
Database: Harmonizome dataset MPO Gene-Phenotype Associations
Description: any structural anomaly of the veins that return oxygenated blood from the lungs to the left atrium of the heart (Mammalian Phenotype Ontology, MP_0002726)
Link: http://www.informatics.jax.org/searches/Phat.cgi?id=MP:0002726
Set type: phenotype
Association: gene-phenotype associations from phenotyping studies of knockout mice
Measurement: association by various assays depending on phenotype

Genes (9):
- SEMA3D (semaphorin 3D)
- MGP (matrix Gla protein)
- SHH (sonic hedgehog signaling molecule)
- TGFB3 (transforming growth factor beta 3)
- FGF10 (fibroblast growth factor 10)
- NTF3 (neurotrophin 3)
- NTRK3 (neurotrophic receptor tyrosine kinase 3)
- FGFR2 (fibroblast growth factor receptor 2)
- HMOX2 (heme oxygenase 2)
